Organism: Homo sapiens
Source: ChEA3 tissue library, colon
Content: genes co-expressed with the factor in samples of this tissue

Co-expressed genes (300):
GSG1L, DPPA4, EMX2, KCNJ3, SRGAP2B, SPINK9, GMFB, CADM1, DAW1, RPSAP36, MARCHF6, GCM1, ZNF302, CPEB1, KCNJ2, MLLT3, MAPK9, BTN3A2, RP11-631M6.2, FGF23, AXL, MAPKAPK5, KLLN, RPL21P75, AC127070.1,
SLC60A2, RNF152P1, AC068657.2, EIF4HP1, PGM5P2, SLITRK2, HLA-V, HOXD12, ABC7-42418200C9.1, RP11-229P13.2, REXO1L1P, CT55, AKAP5, SDHAP2, CTAGE3P, CELF4, INSYN1, BBS5, CHMP4BP1, KBTBD6, SIX6, DIS3L2, PABIR3, RP11-192H23.4, TFAP2C,
RP1-4G17.5, RP11-536C10.11, EVI5, RREB1, TVP23C, RP4-559A3.7, PHLPP1, PRR13P5, BOD1L1, TLN2, TBC1D8B, PLEKHA3, BPTF, AC016739.2, PEAK1, PCNT, VPS13B, AKAP9, IZUMO2, AL354828.2, FMO9P, BAZ2B, NPM1P27, SMG1P3, HERC2,
CHD7, RP11-731D1.1, RASEF, PSMG4, RP11-339B9.1, RP11-166J5.1, TMPRSS11BNL, EEF1A1P5, RUFY3, SPG7, FAM204BP, ZNF70, EBF1, RP11-1275J23.3, PCDHA6, RPL7P14, NCALD, NBPF9, PRR23C, OR1C1, CYP2A7, PACRGL, CENPC, SLC38A9, SGSM1,
RP11-756P10.7, SANBR, USP17L27, USP17L28, USP17L29, USP17L30, RP11-108F13.2, RIMKLBP1, HMGB3P9, FITM2, CSTL1, MTCO3P28, RP11-231P20.6, CCDC57, GUSBP3, MAP9, FBXO47, ZFHX3, ZNF461, RP11-1J11.1, RP11-10O17.1, USP17L5, FRG1FP, AOC4P, TFDP2,
ADAMTSL3, HOOK3, BLOC1S6, GOLGB1, RP11-497J7.4, IGHVII-30-43, CCDC171, ANKRD34A, RP11-44M6.3, RARB, JADE1, KRT18P13, WDR7, AC026348.1, ADCY9, ATCAY, PCLO, NCOR1, SUGT1P2, CTD-3035D6.1, KDM5A, CEP250, C15orf40, SMG1P1, SLC25A27,
CFAP91, DNAJB5P1, ANKHD1, USP17L11, MGC2752, EIF5AP2, RP11-252A24.2, NANOS3, SNX18P8, CACNA1D, SLC16A2, DPY19L2P2, TPO, RP11-542C16.2, FAM178B, SFI1, DOCK1, SMG1P5, HSD17B13, RP11-536C10.21, ZNF567, FSIP2, HMGB1P8, RP11-536C10.3, CH17-385C13.2,
ZNF283, CLUL1, ELOA3P, ZNF407, ARMC8, SCARF2, KMT2C, TRIO, NDUFAF5, EN1, LCE3C, TMEM266, GGCX, AHI1, RP11-64B16.2, ABHD17AP7, GABPB2, BIRC6, DDO, APOOL, ZNF264, ASTN2, EIF1P3, EXPH5, DBP,
UBQLN1P1, IRGQ, ZNF347, UBE2Q2P1, NRTN, ERCC6L2, BDP1, FBXL2, H3C3, HECTD4, RAB3IP, MRPS17P1, MTND4P30, VPS13D, OR4A7P, CH17-472G23.4, RP11-51L5.5, H2BC19P, CATIP, GOLGA4, UBR4, TRAPPC2P3, MROH7, AC009491.1, ZNF585B,
TAF8, SYNE2, SHANK2, FBXW7, ERC1, RAD54L2, KIAA0586, FMN1, MTND1P35, RP11-616M17.1, DMXL2, ADAMTSL1, RP11-15H7.2, VN1R4, TRPS1, S1PR2, PLCH1, LRAT, ZNF814, TTI2, NDNF, CTD-2207O23.12, PATJ, EPPK1, ZNF66,
TNRC6B, EBPL, MACF1, OR2A3P, FAM193A, ELOA3BP, SMG1, RGPD8, SRRM4, RP11-84C10.1, CRACR2A, ZNF90, ABHD1, MTRNR2L4, FAM90A24, AC097721.1, KPNA5, IFT81, RP11-293F5.8, TMEM267, GTF2IRD2, NRSN1, RP11-178H8.3, SFT2D2, EEA1,
HNRNPH1P3, CA5A, CCDC89, ZNF556, CDKL1, ZNF462, DOCK7, MYT1L, LRMDA, HTT, CABYR, ZNF197, TRPM7, GXYLT2, ATXN2, FAM90A9, ANKRD36B, NEK4, STUM, RP3-403A15.5, RBM15, LDHBP1, CFAP184, PTCD2P1, H4C13

Transcription factor: PKNOX2 (PBX/knotted 1 homeobox 2)
